Gene set: NH125-DOWN SARS-COV-2-S4-3
Species: Homo sapiens
Database: Enrichr library Enrichr Users Contributed Lists 2020
Set type: gene lists contributed by users
Resource: https://maayanlab.cloud/Enrichr

Down-regulated or lower (61):
AKT2, ALDH1B1, ANLN, AP1B1, BCKDK, BIRC5, BUB1B, CDC45, CENPF, CENPO, CHAF1A, CNOT3, CNP, DBNL, DDX23, DDX39A, DLGAP5, DNMT1, E2F2, FANCD2, GINS2, GINS4, GTSE1, HAUS5, INCENP,
KIF22, KIFC1, LIG1, LMNB1, MCM3, MCM4, MCM7, MKI67, MVK, MYO18A, MYO9B, NASP, NCAPH, NDST1, NOL6, NT5DC2, NUP62, PAF1, PGP, PHF19, PLK1, POLR2A, PPP5C, PRC1, RBM14,
RBM14-RBM4, RFC2, SPAG5, SRRT, TACC3, TICRR, TPX2, TUBB, TUBB4B, TUBB6, U2AF2
